# NtrC-2 iModulon

Organism: Escherichia coli K-12 MG1655
Source: iModulonDB, dataset modulome
Method: independent component analysis of an RNA expression compendium
Expression variance explained: 0.31%

Member genes:
- glnK (b0450): nitrogen regulator GlnK [Transcription]
- amtB (b0451): ammonia/ammonium transporter [Inorganic ion transport and metabolism]
- glnH (b0811): L-glutamine ABC transporter periplasmic binding protein [Amino acid transport and metabolism]
- rutA (b1012): pyrimidine oxygenase [Nucleotide transport and metabolism]
- ddpX (b1488): D-alanyl-D-alanine dipeptidase [Cell wall/membrane/envelope biogenesis]
- astC (b1748): succinylornithine transaminase [Amino acid transport and metabolism]
- yeaG (b1783): protein kinase YeaG [Signal transduction mechanisms]
- yedL (b1932): putative acetyltransferase YedL [Transcription]
- cbl (b1987): DNA-binding transcriptional activator Cbl [Transcription]
- nac (b1988): DNA-binding transcriptional dual regulator Nac [Transcription]
- argT (b2310): lysine/arginine/ornithine ABC transporter periplasmic binding protein [Amino acid transport and metabolism]
- yhdW (b3268): putative ABC transporter periplasmic binding protein YhdW
- ntrC (b3868): DNA-binding transcriptional dual regulator NtrC [Signal transduction mechanisms]
- glnL (b3869): sensory histidine kinase NtrB [Nucleotide transport and metabolism]
- glnA (b3870): glutamine synthetase [Nucleotide transport and metabolism]

Regulator: NtrC+RpoN
Function: Nitrogen assimilation, ammonium transport
Category: Nitrogen Metabolism
Overlap with the known regulon: precision 87%, recall 27%
